Organism: Homo sapiens
Source: DisGeNET, all sources
Class: Neoplastic Process

Score below 0.1, mostly text-mined (8):
- CASP3 (caspase 3)
- PCNA (proliferating cell nuclear antigen)
- PXN (paxillin)
- FSCN1 (fascin actin-bundling protein 1)
- TFF3 (trefoil factor 3)
- TP53 (tumor protein p53)
- MFAP5 (microfibril associated protein 5)
- CXCL13 (C-X-C motif chemokine ligand 13)

Disease: Infiltrating duct carcinoma
UMLS: C1412014
